Organism: Homo sapiens
Source: MSigDB 2026.2.Hs, BioCarta pathways

Members (13):
- GHRH (growth hormone releasing hormone)
- GH1 (growth hormone 1)
- GHRL (ghrelin and obestatin prepropeptide)
- IGFBP3 (insulin like growth factor binding protein 3)
- RAPGEF5 (Rap guanine nucleotide exchange factor 5)
- IGFBP6 (insulin like growth factor binding protein 6)
- IGFALS (insulin like growth factor binding protein acid labile subunit)
- IGF1 (insulin like growth factor 1)
- IGFBP5 (insulin like growth factor binding protein 5)
- IGFBP4 (insulin like growth factor binding protein 4)
- IGFBP1 (insulin like growth factor binding protein 1)
- IGFBP2 (insulin like growth factor binding protein 2)
- SST (somatostatin)

Set: BIOCARTA_GHRELIN_PATHWAY
Ghrelin: Regulation of Food Intake and Energy Homeostasis
